Gene list: steroid hormone mediated signaling pathway (GO:0043401)
Species: Danio rerio
Database: FishEnrichr library GO Biological Process GeneRIF Predicted zscore
Set type: genes predicted for the term from their co-expression with genes already linked to it

Genes (76):
- abrab (actin binding Rho activating protein b)
- acvrl1 (activin A receptor like type 1)
- adgrg1 (adhesion G protein-coupled receptor G1)
- ahr2 (aryl hydrocarbon receptor 2)
- aicda (activation induced cytidine deaminase)
- amh (anti-Mullerian hormone)
- ar (androgen receptor)
- atg5 (ATG5 autophagy related 5 homolog (S. cerevisiae))
- avpr1ab (arginine vasopressin receptor 1Ab)
- bcl2l10 (BCL2 like 10)
- bmp10 (bone morphogenetic protein 10)
- casp8 (caspase 8, apoptosis-related cysteine peptidase)
- cbfb (core-binding factor subunit beta)
- ccdc80 (coiled-coil domain containing 80)
- cisha (cytokine inducible SH2 containing protein a)
- creb3l2 (cAMP responsive element binding protein 3 like 2)
- crispld2 (cysteine rich secretory protein LCCL domain containing 2)
- cxcl18b (chemokine (C-X-C motif) ligand 18b)
- cybb (cytochrome b-245 beta chain)
- cyp21a2 (cytochrome P450 family 21 subfamily A member 2)
- ddit3 (DNA damage inducible transcript 3)
- dpt (dermatopontin)
- egfra (epidermal growth factor receptor a (erythroblastic leukemia viral (v-erb-b) oncogene homolog, avian))
- egr1 (early growth response 1)
- elovl5 (ELOVL fatty acid elongase 5)
- fadd (Fas associated via death domain)
- fn1b (fibronectin 1b)
- fosab (Fos proto-oncogene, AP-1 transcription factor subunit b)
- fosl2 (FOS like 2, AP-1 transcription factor subunit)
- gadd45ba (growth arrest and DNA damage inducible beta a)
- galr1a (galanin receptor 1a)
- gfi1ab (growth factor independent 1A transcription repressor b)
- hspb7 (heat shock protein family B (small) member 7)
- ifng1r (interferon gamma related)
- il1b (interleukin 1, beta)
- il4r.1 (interleukin 4 receptor, tandem duplicate 1)
- il6st (interleukin 6 cytokine family signal transduce)
- jdp2b (Jun dimerization protein 2b)
- kank3 (KN motif and ankyrin repeat domains 3)
- kcnh6a (potassium voltage-gated channel subfamily H member 6a)
- klf4 (KLF transcription factor 4)
- ltbp3 (latent transforming growth factor beta binding protein 3)
- mboat4 (membrane bound O-acyltransferase domain containing 4)
- mical2a (microtubule associated monooxygenase, calponin and LIM domain containing 2a)
- mical2b (microtubule associated monooxygenase, calponin and LIM domain containing 2b)
- mthfd1a (methylenetetrahydrofolate dehydrogenase (NADP+ dependent) 1a, methenyltetrahydrofolate cyclohydrolase, formyltetrahydrofolate synthetase)
- mul2 (mitochondrial E3 ubiquitin protein ligase 2)
- nkx2-5 (NK2 homeobox 5)
- nphs1 (NPHS1 adhesion molecule, nephrin)
- pdgfrb (platelet-derived growth factor receptor, beta polypeptide)
- pdlim5a (PDZ and LIM domain 5a)
- piezo1 (piezo type mechanosensitive ion channel component 1 (Er blood group))
- ponzr1 (plac8 onzin related protein 1)
- popdc1 (popeye domain cAMP effector 1)
- popdc2 (popeye domain cAMP effector 2)
- ptges (prostaglandin E synthase)
- pth4 (parathyroid hormone 4)
- rnf152 (ring finger protein 152)
- rnf207b (ring finger protein 207b)
- sdc4 (syndecan 4)
- serpine1 (serpin peptidase inhibitor, clade E (nexin, plasminogen activator inhibitor type 1), member 1)
- slc7a6os (solute carrier family 7 member 6 opposite strand)
- socs3a (suppressor of cytokine signaling 3a)
- spry4 (sprouty homolog 4 (Drosophila))
- sqstm1 (sequestosome 1)
- stat3 (signal transducer and activator of transcription 3 (acute-phase response factor))
- stat6 (signal transducer and activator of transcription 6, interleukin-4 induced)
- tcf21 (transcription factor 21)
- tfpi2 (tissue factor pathway inhibitor 2)
- tgfb1a (transforming growth factor, beta 1a)
- tgfb2 (transforming growth factor, beta 2)
- tnfrsf1a (tumor necrosis factor receptor superfamily, member 1a)
- vegfd (vascular endothelial growth factor D)
- wnt2bb (wingless-type MMTV integration site family, member 2Bb)
- wt1a (WT1 transcription factor a)
- wt1b (WT1 transcription factor b)
